# GOBP_POSITIVE_REGULATION_OF_TRANSPORT

Organism: Homo sapiens
Source: MSigDB 2026.2.Hs, GO biological process

positive regulation of transport

Members (814):
CREBL2, PTPRJ, KCNN4, NKX3-1, BMP2, MIR183, KCNJ2, STK11, NR1H3, MAVS, IL2RB, ITLN1, RDX, ACSL3, TNFSF11, ACE2, CLEC7A, MDM2, CDC50A, HYAL3, GHRL, NR0B2, TFR2, GPC3, BDKRB1,
P2RY6, POU4F2, ATPSCKMT, APOE, MYRIP, GPER1, SYTL4, NADK, PRKCI, CEP131, STIM1, GRM5, UCN, MIR210, CLIP3, ERFE, ATP2B1, CCL3, AVPR1A, CBL, TACR1, NCBP2, TAC1, NLGN2, STX18,
TOR2A, CCL4, PLA2G5, CARTPT, ABCA5, TENM1, XPO4, IL1B, TRPM5, ANKRD1, BGLAP, CNKSR3, P2RY2, BAD, SORBS1, OPN3, CES1, SPHK2, ITGB2, ITSN1, ABAT, VAMP2, LACRT, RAB9A, CHP2,
RAPGEF4, GDNF, CD2AP, NPPA, ITGA2, INHBA, KHDRBS1, SELENOT, PLA2R1, STXBP1, PGRMC1, CXCL12, CAPN10, LRRC52, AVP, ZP3, ADORA1, EFNA5, GRIN1, CA2, TRPM4, OAZ1, NMU, XCL1, ABCG1,
ALDOA, AP1G1, GAS6, PLCG1, SORL1, PPIA, RBM22, CPSF6, SLC11A1, HEPH, TRPC1, STC1, PPT1, TRPC6, CAPN3, SYT3, NR1H4, CASR, SYT5, AIMP1, TACR3, FXYD5, LINC01134, EEPD1, CAMK1,
SLC34A1, RIPOR1, C2, NKX6-1, BAG3, HYAL2, ABCA8, DRD1, DYNLT1, NUMA1, ACTN2, S100A10, MYLK, AP2M1, NPR1, ABCA1, CLASP2, CDH2, IRS1, NEDD4L, LILRA2, GPR158, SCP2, ADCY8, INHA,
STXBP5, BORCS5, MS4A1, TRPV3, RAB2B, CALY, PLCG2, MCU, FXYD2, CDH1, NLGN1, TCAF1, DMAP1, MIR206, AHCYL1, ADCYAP1R1, NPPB, CACNA2D1, RAB29, DHX9, FLNA, IFNG, INPP5K, ANO6, CCR1,
HGS, PIK3R2, RBP4, AMIGO1, SCIN, ZNRF2, SMPD1, HIP1, CNST, HCAR2, GPLD1, BRAF, STAC2, PLA2G7, MYB, XRCC4, EDN3, ACTN4, ARRB2, ARAP1, CLU, SEC24B, RACK1, OAZ2, RASL10B,
SDCBP, EMD, DYNLL1, DYNLRB2, POFUT3, LYAR, TPR, GABBR1, GSTO1, PPP3CA, CCL21, KCNC1, LGALS3, TGFB3, NFKB1, CTSS, HAMP, WLS, TMED10, PRKACG, ARRB1, EZR, STIM2, PCM1, FABP3,
HLA-DRB1, DYNC1H1, EP300, RAC1, SEC31A, PPP3R2, PCK2, PLAA, PRKACB, GOLPH3L, BCAP31, TESC, SGIP1, VEGFC, STAC, GNAS, TSPO, CDK1, ABCA3, TRIAP1, BOK, HIP1R, B2M, GPD1L, VPS35,
APELA, CLTRN, C2CD2L, FCGR1A, NF2, OXT, MICU3, SMPD3, WNT3A, SCN1B, STK39, EHD2, CAMP, VPS4A, WNK3, PRL, SFN, DOCK2, DYNLL2, FGF21, PYCARD, COLEC10, CAV3, ABCG4, MIR223,
AKT1, CD14, PRSS8, DBI, PON1, MIR1-1, P2RX4, CYBA, B3GAT3, CADPS2, NOS1AP, SNAPIN, EXPH5, CHMP2A, RHOQ, SCAMP5, TBC1D5, FASLG, P2RX1, ATP1B1, CYP4A11, SCN5A, ADAM9, G6PD, RUFY4,
MIR20A, P2RX7, CACNA1B, PDPK1, APP, SYT2, CAV1, FXYD3, OXCT1, AZIN1, RAN, JAK2, ABCB11, CXCL11, PTPRM, AKT2, OPRK1, KCNIP2, NOS1, RAB3D, PSMD9, GCG, RAB8B, ORAI1, CAMK2A,
CREB3, MYO18A, CHRNB2, APOA1, NNAT, ANGPT1, CALR, APPL2, SRI, CX3CL1, DYNC1I2, FGR, PDGFB, NFE2L2, ARPP19, PRKN, GAL, PLTP, ALOX12B, RIOK2, CACNB3, CCL5, LRRC55, SGK2, GATA1,
C3, BLK, APLN, SYBU, P2RX2, RPH3A, MIR21, TBC1D20, RHBDD1, EGF, PPARG, F2RL3, CD38, KIF5B, RETN, XBP1, LMAN2, MYH10, C1QTNF1, TCF7L2, MLC1, MLLT6, IL15RA, UNC13D, SYT4,
LDLRAP1, MASP1, ARF6, PIK3R1, PCSK9, NTF3, RAB3B, GPS2, P2RX5, MAGI2, ABCC8, RIMBP2, POMC, PDX1, PTPN23, SIRT1, AXL, ANKFY1, FGG, CXCL9, LEP, AHI1, BAIAP3, PLD4, CAMK1D,
ADAM8, ACSL4, FFAR1, CEP290, C1QTNF3, THY1, CACNG4, SYT1, AACS, UNC13B, PPP3R1, RAB7A, MERTK, TULP1, FGA, TF, PRKCD, EDEM2, LRRC38, ADRA2A, POFUT4, ACSL1, C4A, H1-1, AKAP7,
UBR5, TRPA1, AZIN2, SELE, IL4, FGB, NCKAP1L, PTCH1, AP2B1, CCL2, DTNBP1, ACSL5, SEC13, RAB27A, RGCC, STIMATE, GRP, TOR1A, DAB2, HSP90AA1, TNFRSF11A, SFTPD, GLUD1, SAR1B, PIM1,
PRAP1, ZFAND1, GATA2, ATP2A1, F2, EIPR1, NR1H2, SIRT3, KISS1, CD177, STX1B, PLA2G6, CBLL1, C1QTNF12, SMAD3, RPH3AL, FFAR4, TUNAR, LILRA5, STAC3, VPS28, SYT11, TACR2, LIPG, PDCD10,
GIPR, SOX11, CLASP1, MASP2, CHP1, MIF, SEC31B, ZC3H12A, ASPH, LPAR3, CD19, SNCA, ITGAM, PRKACA, DYNLT3, GH1, FCN2, ARL6IP1, HDAC3, ZNF205, ATAD1, NMB, TUB, EFCAB7, ANXA13,
CD4, P2RX3, STAM, APPL1, IL2RG, APLNR, FCGR2C, VAMP7, GHRH, ZDHHC2, AVPR1B, VTN, SERPINE1, VAMP8, TMEM97, PDCD6IP, SYT7, DGKD, VPS4B, CCR7, GNAQ, MSN, GRM6, CRHR1, FRMD4A,
SIRPB1, INSR, PLK3, CD5L, RAB27B, SLC30A8, NEDD4, ANXA2P2, TLR4, STX4, F2R, CFB, AHSG, PLA2G2A, FCN1, DOC2A, SLC26A6, FAM170A, DYNC1I1, CDC42, LRRC26, SOX4, SEC24C, SCT, CHRM1,
DRD2, PRKD1, ZDHHC8, CD47, TGFB2, SEC24A, KCNQ1, SYT9, OSBP, SOD1, SYK, TMEM181, CRACR2A, CD151, CRH, ADORA3, KCNC2, COLEC11, ACHE, IL1A, FXYD7, BAK1, CXCR3, FLOT1, CEMIP,
SPAG5, NIPSNAP2, CYP19A1, RAB3A, GALR1, CRHR2, CEBPB, TRPV2, RAB5A, DNM1L, ATP13A2, PPP3CB, GOLPH3, SYNGR3, KISS1R, FGF13, GCK, SCN4B, MIR17, SLC2A2, MPO, OAZ3, WASL, TARDBP, KIF20B,
EEF2K, ANXA1, LCN2, SIRPA, ANK3, F2RL1, NR4A3, TLR2, STX11, FCGR1BP, HFE, RAP1A, ZPR1, ZNRF1, ECT2, STAT3, CACNA1D, IGF1, TM7SF3, ACTB, FMR1, CXCL10, VEGFA, LRRC8A, BIN1,
GPIHBP1, SDC1, PRRT2, CADPS, FXYD4, INHBB, SLC4A8, ANG, PKP2, EDEM1, FXYD6P3, APOA2, EDN1, ILDR1, CD300LF, STX1A, SIRPG, CETP, ANK2, C4B, ECRG4, TRPC3, NRDE2, CLTCL1, FCGR2A,
LPCAT3, SLC18A3, GREM1, ABCA12, SCN3B, SCN2B, RAB3GAP1, KCNE1, KMO, SEC24D, SDC4, STAP1, LAMP1, NKX2-5, ITGB1, UCN3, BMP6, RUFY3, PTPRC, FXYD6, PTH, OSBPL8, KCNH2, GAB2, PCNT,
APOA5, IL13, HNF1A, P2RY1, SPACA3, PPARD, ABCA7, FXYD1, RAB21, SLC38A3, ATP1B3, DYNLRB1, APBB3, TGFB1, LPL, LRRK2, PLD3, SPP1, ADIPOQ, GPRC6A, CD33, PRP4K, OR51E2, NPSR1, C2CD5,
SIVA1, TRIM28, BICD1, MLXIPL, PPID, RFX6, GSK3B, PRR5L, ATP2C1, PLA2G3, ATP8A2, SAR1A, PLA2G4E, FCN3, TRIM46, MTMR2, PGAP1, SYT8, CLN3, AQP1, MAP2, KCNE5, KCNB1, STRIT1, HCRT,
CACNB2, HLA-F, PICK1, SFRP4, ANXA2, FCGR2B, PDGFRB, CASQ1, ISL1, SNF8, DYNC1LI1, RAPGEF3, TNF, DOC2B, NTSR1, APBB1, MIR199B, VPS11, DLL1, KLRC2, ATP1B2, LRP1, INS, WNK2, AZU1,
EHD1, SLC12A2, ZDHHC7, MRGPRE, MBL2, PRELID1, EDNRA, BTK, CD63, IER3IP1, RXRA, SYT13, PLA2G1B, AKAP5, TREM2, ADORA2A, IRS2, IPO5, FEZ1, BSG, FPR2, DENND5B, CD160, ANP32B, PRKCA,
RAB15, WFS1, ABCA13, SIRT6, ADCYAP1, DRD4, SLC6A4, PTPN11, YWHAE, FGF19, SLC17A8, NEUROD1, HCLS1, GRK2, TSG101, CYP4F2, ABCB4, GHRHR, IL15, PPP3CC, ICE1, SYT10, SNX4, MCHR1, ZIC1,
AKAP6, CFP, DYNC1LI2, JUP, CCL19, FHL1, GSK3A, DLG1, OCLN, PITPNM2, PLA2G10, MC5R, SLC7A5, RAB31

Exact source: GO:0051050
